Organism: Homo sapiens
Source: Enrichr library ARCHS4 TFs Coexp
Set type: genes whose expression correlates most with the named gene across public RNA-seq samples
Resource: http://amp.pharm.mssm.edu/archs4

Genes (299):
AC003989.4, AC004381.6, AC004980.8, AC008132.13, AC010970.2, AC011290.5, AC016700.6, AC018641.7, AC096921.2, AC098824.6, ACAP2, ACR, ACRBP, ACSM1, ACTL7A, ACTRT3, ADAD1, ADCY10, ADGRG5, ADPRH, AFTPH, AGBL5, AGO4, AK3P5, AKAP13,
AKAP3, AL136097.1, ALMS1, ALPK1, ANKAR, ANKRD26P1, ANKRD44, ANKRD7, AP000769.1, AP3B2, AP5S1, ARHGAP15, ARHGAP26, ARID5B, AURKC, BCRP2, BOD1L2, BRDT, BRS3, C10orf62, C14orf39, C18orf63, C1orf105, C1orf146, CATSPERT,
CATSPERZ, CCDC110, CCDC136, CCDC197, CCDC42, CCDC73, CCT4P2, CENPUP2, CEP162, CETN1, CFAP206, CFLAR, CHCT1, CLEC16A, CLP1, CMTM1, CMTM2, CR1, CTD-2008P7.6, CUL3, CXADRP3, CYB5R4, CYCSP34, DDX11L5, DDX4,
DMRTB1, DMRTC2, DNAH1, DNAH17, DOCK5, DUTP6, DYNAP, EBF1, EEF1DP2, EEF1DP5, ERBIN, FAM186B, FAM187B, FBXO33, FGD4, FKBP6, GAGE12B, GGN, GGNBP2, GOLGA5P1, GPR180, GSG1, GVINP1, GXYLT1P4, H1-6,
H2BC1, HDGFL1, HEATR4, HMGN1P28, HSF5, HYCC2, IFNK, IFT57, IGLV3-13, INCA1, INSL3, IRF8, IZUMO4, JMJD1C, KANSL1, KATNBL1P3, KB-1396H2.2, KCNE2, KIAA1210, KIF2B, KLF17, KLRF1, KRT18P7, LAGE3P1, LDHAL6B,
LLNLR-304A6.2, LLPH, LMCD1, LRRK2, LRWD1, LY86, LYPD4, LYST, MAEL, MAFIP, MAJIN, MAPK1IP1L, MARCHF10, MARCKSL1P1, MCTP2, METTL24, MPL, MROH2B, MRPS21P8, MTND5P24, MTRNR2L2, MYCBPAP, N4BP2L2, NAALAD2, NAMPT,
NAV3, NDUFA5P3, NIBAN1, NOTCH2NLA, NT5DC3, NUTM1, ODF1, PAPOLB, PCNX1, PELI1, PHACTR2, PHF20L1, PHF7, PIWIL1, POGLUT2P1, POM121L4P, POTEC, PPP3R2, PRDX3P4, PRIMPOL, PRM2, PRND, PRRG1, PRSS54, PTPRC,
PZP2P, QRSL1P1, RAB11FIP5, RAD51AP2, RAP2C, RBAK-RBAKDN, RBBP8P1, RBM44, RESF1, RICTOR, RIMBP3, RIMBP3B, RNF139, RNF149, ROPN1, ROPN1B, RP1-229K20.5, RP11-1046B16.1, RP11-1084A12.1, RP11-10L12.2, RP11-115C21.4, RP11-201O14.1, RP11-216M21.1, RP11-250H24.2, RP11-254B13.4,
RP11-269G24.7, RP11-278J20.2, RP11-299H22.3, RP11-305O4.2, RP11-317B17.4, RP11-397P13.6, RP11-44F14.1, RP11-47G11.2, RP11-495P10.10, RP11-507K13.6, RP11-5N19.3, RP11-665C16.1, RP11-673D15.7, RP11-690G19.4, RP11-712B9.6, RP11-748H22.1, RP11-814E24.3, RP11-925D8.3, RP11-95J11.1, RP4-814D15.1, RPL23AP90, RPL9P30, RPS3AP29, RSPH6A, SCN1A,
SEPTIN12, SEPTIN14P2, SERINC4, SETX, SHCBP1L, SHOC1, SIGLECL1, SLC12A6, SLC25A31, SLC6A16, SLED1, SLFN12L, SMC1B, SMCHD1, SORL1, SOX30, SPATA16, SPATA20P1, SPATA22, SPATA31F1, SPATA31G1, SPATA8, SPDYE2, SPO11, SSH2,
SSMEM1, ST8SIA4, STAG3, STK31, STK4, SUCLA2P3, SYCP1, SYNE2, TAS2R64P, TBC1D23, TBL1XR1, TBL2, TCP11, TEKT4, TEX12, TEX38, TIGD1, TIGD7, TKTL1, TLR1, TLR4, TMEM154, TMTC3, TOPAZ1, TPRKBP2,
TPRX1, TPTE, TRBV5-6, TREML4, TRIP12, TSACC, TSPAN16, TSPYL6, TTC21A, TUBA3C, TUBA3D, TUBA3E, TUT7, UBQLN3, USP15, USP32P3, WDR62, WDR87, YBX2, YTHDC2, ZNF236, ZNF326, ZNF541, ZNF736P9Y

Gene set: RNF113B human tf ARCHS4 coexpression
